patterned macular dystrophy 2
Xenopus laevis, Alliance of Genome Resources disease annotations

A patterned macular dystrophy characterized by bilateral accumulation of pigmented or yellowish material at the level of the retinal pigment epithelium in lesions that resemble the wings of a butterfly that has material basis in heterozygous mutation in the CTNNA1 gene on chromosome 5q31.

Identifier: DOID:0060864
Synonyms: butterfly-shaped pigmentary macular dystrophy 2; butterfly-shaped pigmentary maculary dystrophy 2; MDPT2
Parent terms: is a patterned macular dystrophy
Evidence codes: IEA electronic annotation

Associated genes (2):
- ctnna1.L (catenin alpha 1 L homeolog): implicated via orthology, IEA based on CTNNA1 (Hsa)
- ctnna1.S (catenin alpha 1 S homeolog): implicated via orthology, IEA based on CTNNA1 (Hsa)
